INTERMEDINE
Homo sapiens, Probes & Drugs

Targets (5):
- GPR139 (G protein-coupled receptor 139): cellular pActivity 5.66
- MC1R (melanocortin 1 receptor): biochemical pActivity 10.0; cellular pActivity 8.94
- MC3R (melanocortin 3 receptor): biochemical pActivity 8.57; cellular pActivity 7.98
- MC4R (melanocortin 4 receptor): biochemical pActivity 8.3; cellular pActivity 7.74
- MC5R (melanocortin 5 receptor): biochemical pActivity 7.76; cellular pActivity 7.5
